Compound: PD082987
Species: Homo sapiens
Database: Probes & Drugs

Targets (6):
- ADAM17 (ADAM metallopeptidase domain 17): biochemical pActivity 8.31
- MMP1 (matrix metallopeptidase 1): biochemical pActivity 5.1
- MMP13 (matrix metallopeptidase 13): biochemical pActivity 6.75
- MMP14 (matrix metallopeptidase 14): biochemical pActivity 5.56
- MMP2 (matrix metallopeptidase 2): biochemical pActivity 6.52
- MMP9 (matrix metallopeptidase 9): biochemical pActivity 5.67
